embryonic heart tube morphogenesis
Danio rerio, FishEnrichr library Phenotype GeneRIF Predicted zscore

Set type: genes predicted for the term from their co-expression with genes already linked to it

Genes (71):
- actc2 (actin, alpha, cardiac muscle 2)
- ahr2 (aryl hydrocarbon receptor 2)
- arf1 (ARF GTPase 1)
- bmp10 (bone morphogenetic protein 10)
- cav1 (caveolin 1)
- cdh5 (cadherin 5)
- clint1a (clathrin interactor 1a)
- cmlc1 (cardiac myosin light chain-1)
- cnn2 (calponin 2)
- crip2 (cysteine rich protein 2)
- dtnba (dystrobrevin, beta a)
- dusp6 (dual specificity phosphatase 6)
- ehd1b (EH domain containing 1b)
- epas1b (endothelial PAS domain protein 1b)
- fam53b (family with sequence similarity 53 member B)
- flt1 (fms related receptor tyrosine kinase 1)
- gas6 (growth arrest specific 6)
- gata5 (GATA binding protein 5)
- gata6 (GATA binding protein 6)
- gpib (glucose-6-phosphate isomerase b)
- heg1 (heart development protein with EGF like domains 1)
- hspa12b (heat shock protein family A (Hsp70) member 12B)
- hspb11 (heat shock protein, alpha-crystallin-related, b11)
- hspb7 (heat shock protein family B (small) member 7)
- igf2b (insulin like growth factor 2b)
- il6st (interleukin 6 cytokine family signal transduce)
- itga5 (integrin subunit alpha 5)
- jam3b (junctional adhesion molecule 3b)
- kank2 (KN motif and ankyrin repeat domains 2)
- kcnh6a (potassium voltage-gated channel subfamily H member 6a)
- kdr (kinase insert domain receptor (a type III receptor tyrosine kinase))
- lpp (LIM domain containing preferred translocation partner in lipoma)
- lrrc39 (leucine rich repeat containing 39)
- ltbp3 (latent transforming growth factor beta binding protein 3)
- mcamb (melanoma cell adhesion molecule b)
- msna (moesin a)
- msrb3 (methionine sulfoxide reductase B3)
- mustn1b (musculoskeletal, embryonic nuclear protein 1b)
- mvp (major vault protein)
- mylk3 (myosin light chain kinase 3)
- myo18ab (myosin XVIIIA b)
- myo1cb (myosin Ic, paralog b)
- nkx2-5 (NK2 homeobox 5)
- notch1b (notch receptor 1b)
- nppa (natriuretic peptide A)
- nppb (natriuretic peptide B)
- pard6gb (par-6 family cell polarity regulator gamma b)
- plxnb2a.1 (plexin b2a, tandem duplicate 1)
- popdc2 (popeye domain cAMP effector 2)
- ppp2r3a (protein phosphatase 2, regulatory subunit B'', alpha)
- rhoua (ras homolog family member Ua)
- rnf207b (ring finger protein 207b)
- rock2a (rho-associated, coiled-coil containing protein kinase 2a)
- ror2 (receptor tyrosine kinase-like orphan receptor 2)
- rpl22 (ribosomal protein L22)
- ryk (receptor like tyrosine kinase)
- sele (selectin E)
- smad1 (SMAD family member 1)
- snx5 (sorting nexin 5)
- tbx20 (T-box transcription factor 20)
- tgfb3 (transforming growth factor, beta 3)
- tmem88a (transmembrane protein 88 a)
- tnnt2a (troponin T type 2a (cardiac))
- trim63a (tripartite motif containing 63a)
- trpv4 (transient receptor potential cation channel, subfamily V, member 4)
- vclb (vinculin b)
- yap1 (Yes1 associated transcriptional regulator)
- ybx1 (Y box binding protein 1)
- zeb1b (zinc finger E-box binding homeobox 1b)
- zeb2a (zinc finger E-box binding homeobox 2a)
- zfpm1 (zinc finger protein, FOG family member 1)
